# MSX2 (msh homeobox 2)

Organism: Homo sapiens
Source: ChEA3 tissue library, skin
Content: genes co-expressed with the factor in samples of this tissue

Co-expressed genes (300):
HOXC13, PDLIM4, SP6, RP11-216L13.17, UFSP1, STX5, CDKN2B, TRIM77BP, ADAT3, PANX2, C1orf122, ADIPOR1, OR10Q1, PIGS, GPR171, EMD, SLC31A2, DLX5, UBTD1, SCAND1, HES4, CEBPB, SLC39A2, OVCA2, PRDX5,
CHAC1, NFKBIL1, MAP1LC3A, TNFSF9, IL38, CRABP2, TMED9, TMED3, RAB5IF, RRAD, DUSP8, DUSP14, AKT1S1, CTDNEP1, ARFIP2, TSEN34, PCSK1N, TRIR, MPG, RRAGA, RELA, CHMP4B, NHLH2, BCAR1P2, MRPL41,
AKR1B10P1, CDC34, UBALD1, DEDD2, LPAR5, TNFAIP1, EI24, PPDPF, INPP1, TMUB1, SERPINB7, ABHD16B, TAX1BP3, CDIP1, C11orf68, RARRES2, TRAPPC1, STUB1, RHOD, HOXA1, METTL26, CFAP184, KCTD5, RNF167, PHLDA3,
SLC39A13, RNASEH2CP1, SLC25A23, SNX3, AC006499.3, PRELID1, GUK1, AC015849.14, ZNF296, ABHD8, NPAS1, AP1S1, DOHH, AC009133.23, ZDHHC9, FAM89A, ZNF358, DUSP9, MED28P2, CALY, CDC42EP1, ARF5, CDC42EP5, CXCL1, UBA52,
CH507-9B2.1, ZNF703, PHLDA2, FAU, ISOC2, CDKN2A, EIF4EBP1, COPE, ZMYND19, TNFRSF12A, RAB7A, CHPF, SLC10A3, CLDN23, PHETA1, SLC6A7, DAPK3, ADRM1, AL358852.1, ZDHHC1, LA16C-60G3.6, OR10W1, XG, APEX2, RPL27,
ZNF777, AC005943.2, LAPTM4A, RELB, HSPB8, YIF1A, BLCAP, RPS16, CCDC102A, RPS13, ITPKC, AC003682.17, TSPAN9, MAPK7, CDKN1A, UBE2M, RNF25, CSF3, DYNLRB1, IZUMO4, BMP1, IGSF22, IRX1P1, PGLYRP4, ARL4D,
CPTP, BBLN, RELL2, OXER1, SIRT6, KCTD11, FSTL3, ASS1, AKR7A2, RPS2P5, CDIPT, RAET1L, PSMD8, RASSF7, TMEM132A, FDXR, FOXC1, RP1-130H16.18, TNIP1, RNF187, KRT8P48, ZNF205, BTG2, RP11-295B17.6, CYP1A1,
AC004556.1, EIF3K, LBX1, PPP1R8, TOR2A, EIF3F, GSK3A, FRG1EP, FZD10, FKBP1A, TUSC1, RAB1B, VMA22, DAP, SYF2P2, ETV7, MRPL4, ZNF524, ELL, RPL17P37, SNAI2, VAMP8, SCYL1, BAX, HOXC12,
DDN, TBC1D22B, FMO1, TUFT1, FAM174A, MVB12A, BTBD16, GNB2, CYB5R1, ICAM5, RP11-641D5.1, NXT1, STX11, FOXQ1, CPA4, HCFC1R1, SULF2, RP11-655B23.1, JUND, MLF2, TCEA2, HSPB1, STX12, LRRC73, KLK1,
PPP1R14B, HOMER3, CYSRT1, RNF39, NXPH4, MIF, MCAT, BORCS6, SIAH2, IL36B, NECTIN4, EFNA1, RPL36A, YBX3, TICAM1, MAP2K2, ZNF219, DDA1, NME1-NME2, SLC39A7, EDNRA, SRSF9, PPP4C, AP000936.1, NSMF,
TLCD1, TNF, B4GALT2, UBAP1, APCDD1, TEAD3, PRR9, RRAS, MYRFL, RPS2, CST3, SLC2A4RG, TP53I3, MEPCE, PPP2R5B, RP11-779O18.2, TRIM16, GPATCH3, PGLS, EFNB3, NUP62CL, FKBP8, ATP6V1F, MAF1, ZBTB45,
ATP6AP1, S100A10, TMEM129, MRPL12, SIGMAR1, CRYGC, TMEM238, MEX3B, MZT2B, ADRB2, RP11-320L11.2, ATP5F1D, CCDC124, GJB5, LMAN2, TUSC2, PLPPR2, CCDC22, PRRG2, SDF4, PROM2, BTF3P2, POLDIP2, VGLL1, ESX1
